CATARACT, COPPOCK-LIKE
Homo sapiens, Enrichr library DisGeNET

Set type: genes associated with a disease
Resource: https://www.disgenet.org

Genes (11):
- VIM (vimentin)
- MAF (MAF bZIP transcription factor)
- ISG20 (interferon stimulated exonuclease gene 20)
- CRYGC (crystallin gamma C)
- CRYBB2 (crystallin beta B2)
- GJA8 (gap junction protein alpha 8)
- GJA3 (gap junction protein alpha 3)
- SCT (secretin)
- CRYGD (crystallin gamma D)
- BFSP2 (beaded filament structural protein 2)
- CRYBB1 (crystallin beta B1)
